mll
Homo sapiens, Harmonizome dataset GeneRIF Biological Term Annotations

Set type: biological term
Association: gene-biological term associations from literature-supported statements describing functions of genes
Measurement: association by literature curation

Genes (94):
ABI1, ABI2, AFDN, AFF1, AFF3, ARID5B, ASB2, ASH2L, ATAD2, ATM, ATR, BEX2, BMI1, CADM1, CBL, CDC20, CDK6, CDK9, CREB1, CREBBP, CSPG4, CT45A2, CTBP1, CTR9, CXXC1,
DNMT1, DOT1L, E2F1, E2F2, E2F3, ELL, FLT3, FRYL, GPHN, GSK3A, GSK3B, H3-4, H3C15, HCFC1, HDAC1, HDAC2, HOXA10, HOXA7, HOXA9, IRX2, KAT6A, KDM1A, KMT2A, KMT2C, KMT2D,
KMT2E, LGALS1, LIN28A, MECOM, MEIS1, MEN1, MIR150, MIR495, MIRLET7B, MLLT1, MLLT10, MLLT3, MLLT6, MME, MYB, MYC, NFKB1, NOTCH1, NPM1, NQO1, NRIP3, NRXN1, PAF1, PICALM, POLR2A,
PPIE, PSIP1, RAG1, RUNX1, SEPTIN9, SETD1A, SKP2, SPI1, SPIN1, SYMPK, TACC2, TASP1, TET1, TIMP3, TOB2, TOP3A, TP53, WDR5, ZFYVE19
